# oocyte maturation defect 8

Organism: Homo sapiens
Source: GenCC gene-disease validity submissions

Genes (1):
- BTG4 (BTG anti-proliferation factor 4): limited (autosomal recessive, Ambry Genetics); strong (autosomal recessive, Labcorp Genetics (formerly Invitae)) PMID:32502391; strong (autosomal recessive, PanelApp Australia) PMID:32502391

Identifier: MONDO:0033564
